Organism: Rattus norvegicus
Source: Rat Genome Database disease ontology annotations
Evidence codes: ISO sequence orthology

Genes annotated directly (8):
- Ago1 (argonaute RISC component 1): ISO from ClinVar PMID:25741868
- Ep300 (EP300 lysine acetyltransferase): ISO from ClinVar PMID:25741868
- Kat6b (lysine acetyltransferase 6B): ISO from ClinVar PMID:22077973
- Kmt2d (lysine methyltransferase 2D): ISO from ClinVar PMID:22126750
- Mast3 (microtubule associated serine/threonine kinase 3): ISO from ClinVar PMID:25741868
- Phf8 (PHD finger protein 8): ISO from ClinVar
- Slc20a2 (solute carrier family 20 member 2): ISO from ClinVar PMID:25741868
- Trio (trio Rho guanine nucleotide exchange factor): ISO from ClinVar

Disease: Encopresis
Incontinence of feces not due to organic defect or illness.
Identifier: DOID:9007845
Parent terms: is a Elimination Disorders; is a Digestive Signs and Symptoms
